Disease: autosomal dominant sensory ataxia 1
Species: Caenorhabditis elegans
Database: Alliance of Genome Resources disease annotations
Description: A hereditary ataxia characterized by gait difficulty and instability especially in dark conditions resulting from sensory loss in the extremities and without cerebellar involvement that has material basis in heterozygous mutations in the RNF170 gene on chromosome 8.
Identifier: DOID:0111170
Synonyms: ADSA; SNAX1
Parent terms: is a autosomal dominant disease; is a hereditary ataxia
Evidence codes: IEA electronic annotation

Associated genes (1):
- Y38F1A.2 (E3 ubiquitin-protein ligase RNF170): implicated via orthology, IEA based on RNF170 (Hsa)
